DisGeNET Gene-Disease Associations
Organism: Homo sapiens
Source: Harmonizome
Gene-disease associations sourced from curated repositories, GWAS catalogues, animal models and the scientific literature

## Hmg Coa Lyase Deficiency
Genes: APOB, CETP, HMGCL, LDLR, OTC

## Desmin Related Myopathy With Mallory Body-Like Inclusions
Genes: SELENON

## Cerebellar Liponeurocytoma
Genes: ATOH1, FABP4, NEUROG1

## Hair-Nail Ectodermal Dysplasia
Genes: KRT74, KRT85

## Granulomatosis, Orofacial
Genes: BTNL2, IL23R, NOD2

## Ovarian Fibrosis
Genes: DPP4

## Brucellosis In Animals
Genes: REV1

## Spinal Cord Stroke
Genes: CASP3, EPHA4, MMP12

## Necrotizing Soft Tissue Infection
Genes: CRP, ELANE, GALNS, GAST, PAGR1, PTX3

## Hyperglycinemia
An elevated concentration of glycine in the blood. (Human Phenotype Ontology, HP_0002154)
Genes: AMT, GCSH, GLDC

## Rippling Muscle Disease With Myasthenia Gravis
Genes: CAV3

## Hepatic Angiomyolipoma
Genes: AFP, CD68

## Congenital Deficiency Of Pulmonary Surfactant Protein B
Genes: ABCA3, SFTPB, SFTPC

## Maternal Uniparental Disomy Of Chromosome 20
Genes: MED18

## Glassy Cell Carcinoma Of The Cervix
Genes: EGFR

## Filiform Serrated Adenoma
Genes: BRAF, KRAS

## Necrotizing Scleritis
Genes: MMP9, TIMP1

## Pulmonary Paracoccidioidomycosis
Genes: CD28, CLEC7A, IDO1, MYD88, NLRP3

## Segmental Autonomic Dysfunction
Genes: ECE1

## Complicated Urinary Tract Infection
Genes: CYP1A2, HABP2, PIP

## Childhood Disintegrative Disorder
Genes: SHANK3, TRRAP

## Anemia, Sideroblastic
Genes: ABCB7, GLRX5, HSPA9, SLC25A38

## Large Cell Medulloblastoma
A medulloblastoma that is characterized by cells that are larger than would be normally expected. (Human Disease Ontology, DOID_3857)
Genes: NOS1, NOS2, PARP1, PRDM13

## Mandibular Retrusion
Genes: PRRX1

## Cyanosis, Transient Neonatal
Genes: HBG2

## Congenital Rubella Infection
Genes: CD40LG

## Unicuspid Aortic Valve
Genes: XRCC1

## Thyroid Dysfunction, Postpartum
Genes: TG, TPO

## Sagittal Sinus Thrombosis
Genes: F5, JAK2, PLAU, PROS1, THBD

## Multiple Joint Dislocations
Genes: B3GAT3, B4GALT7, CHST3

